Organism: Bos taurus
Source: Gene Ontology annotations
Aspect: biological process
Evidence codes: IEA electronic annotation

Genes annotated directly (3):
- JAG1 (jagged canonical Notch ligand 1): involved in, IEA
- NOTCH2 (notch receptor 2): involved in, IEA
- NPHS1 (NPHS1 adhesion molecule, nephrin): involved in, IEA

GO term: podocyte development
The process whose specific outcome is the progression of a glomerular visceral epithelial cell over time, from its formation to the mature structure. A glomerular visceral epithelial cell is a specialized epithelial cell that contains 'feet' that interdigitate with the 'feet' of other glomerular epithelial cells.
Identifier: GO:0072015
Synonyms: glomerular visceral epithelial cell development
Parent terms: is a glomerular epithelial cell development; part of podocyte differentiation
